# BIOCARTA_VIP_PATHWAY

Organism: Rattus norvegicus
Source: MSigDB C2, Enrichment Map gene sets
Note: members projected from human orthologs

Genes (20):
Ppp3ca Ppp3cc Myc Egr3 Prkar2b Prkar1b Map3k1 Egr2 Ppp3cb Prkar2a Chuk Nfatc2 Vip Plcg1 Rela Vipr2 Gnaq Nfkbia Nfkb1 Prkacb
